Organism: Homo sapiens
Source: Harmonizome dataset HMDB Metabolites of Enzymes
Set type: metabolite
Association: protein-metabolite associations by manual literature curation
Measurement: association by literature curation

Genes (34):
- LIPF (lipase F, gastric type)
- APOE (apolipoprotein E)
- LPL (lipoprotein lipase)
- MGLL (monoglyceride lipase)
- MOGAT3 (monoacylglycerol O-acyltransferase 3)
- P4HB (prolyl 4-hydroxylase subunit beta)
- APOA4 (apolipoprotein A4)
- PLB1 (phospholipase B1)
- CETP (cholesteryl ester transfer protein)
- CEL (carboxyl ester lipase)
- SLC27A1 (solute carrier family 27 member 1)
- PNLIPRP1 (pancreatic lipase related protein 1)
- APOA1 (apolipoprotein A1)
- DGAT2 (diacylglycerol O-acyltransferase 2)
- APOC3 (apolipoprotein C3)
- CD36 (CD36 molecule (CD36 blood group))
- LIPC (lipase C, hepatic type)
- LIPA (lipase A, lysosomal acid type)
- DGAT1 (diacylglycerol O-acyltransferase 1)
- MOGAT2 (monoacylglycerol O-acyltransferase 2)
- LIPG (lipase G, endothelial type)
- MTTP (microsomal triglyceride transfer protein)
- CPT1A (carnitine palmitoyltransferase 1A)
- PNPLA3 (patatin like domain 3, 1-acylglycerol-3-phosphate O-acyltransferase)
- APOA5 (apolipoprotein A5)
- PNPLA4 (patatin like domain 4, phospholipase and triacylglycerol lipase)
- LIPE (lipase E, hormone sensitive type)
- PNLIPRP2 (pancreatic lipase related protein 2 (gene/pseudogene))
- MOGAT1 (monoacylglycerol O-acyltransferase 1)
- CES1 (carboxylesterase 1)
- CPT2 (carnitine palmitoyltransferase 2)
- CPT1B (carnitine palmitoyltransferase 1B)
- APOB (apolipoprotein B)
- PNLIP (pancreatic lipase)

Set: TG(18:3(6Z,9Z,12Z)/20:4(5Z,8Z,11Z,14Z)/20:2n6)
Link: http://www.hmdb.ca/metabolites/HMDB53112
